Compounds and their targets, Probes & Drugs
Organism: Homo sapiens
Each line gives the genes, then the name.

MMP7 (biochemical pActivity 4.14); MMP2 (biochemical pActivity 4.73); MMP14 (biochemical pActivity 4.9) -> EGCG4′′Me
MMP7 (inhibitor; biochemical pActivity 9.64); MMP3 (biochemical pActivity 9.1); MMP1 (biochemical pActivity 8.16) -> RS-39066
MMP8 (biochemical pActivity 5.51); M1AAP (biochemical pActivity 6.9) -> N1,2-dibenzyl-N3-hydroxymalonamide
MMP8 (biochemical pActivity 5.77); MMP3 (biochemical pActivity 4.52) -> PD006762
MMP8 (biochemical pActivity 5.96); MMP13 (biochemical pActivity 7.3) -> PD180931
MMP8 (biochemical pActivity 6.12); MMP2 (biochemical pActivity 5.92; cellular pActivity 5.96) -> PD005478
MMP8 (biochemical pActivity 6.25); M1AAP (biochemical pActivity 6.9) -> PD180372
MMP8 (biochemical pActivity 8.1); MMP13 (biochemical pActivity 9.0); MMP1 (biochemical pActivity 5.77) -> PD180939
MMP8 (biochemical pActivity 8.4); MMP3 (biochemical pActivity 7.7) -> MMP8-I
MMP8 (inhibitor) -> PD004366
MMP8 (inhibitor) -> Glycinamide
MMP8 (inhibitor) -> PD008043
MMP8 (inhibitor; biochemical pActivity 4.6); MMP7 (inhibitor; biochemical pActivity 4.14) -> DOXYCYCLINE
MMP8 (inhibitor; biochemical pActivity 9.0) -> ONO-4817
MMP9 (biochemical pActivity 4.3) -> MMP-9-IN-6
MMP9 (biochemical pActivity 5.25); ADAM17 (biochemical pActivity 6.96); MMP2 (biochemical pActivity 6.23) -> PD187401
MMP9 (biochemical pActivity 6.36; cellular pActivity 6.36); TAOK2 (biochemical pActivity 5.68) -> JNJ0966
MMP9 (biochemical pActivity 6.42); ADAM17 (biochemical pActivity 7.96); MMP3 (biochemical pActivity 6.66) -> PD081446
MMP9 (biochemical pActivity 6.64); MMP10 (biochemical pActivity 6.45); MMP7 (biochemical pActivity 5.55) -> PD187397
MMP9 (biochemical pActivity 7.4); MMP2 (biochemical pActivity 7.64) -> S-3536
MMP9 (biochemical pActivity 7.52); MMP2 (biochemical pActivity 7.77) -> MMP-2/MMP-9 Inhibitor II
MMP9 (biochemical pActivity 7.77); MMP1 (biochemical pActivity 6.87); TIMP3 (biochemical pActivity 7.14) -> PD129103
MMP9 (biochemical pActivity 7.83); MMP2 (biochemical pActivity 8.24) -> S-3304
MMP9 (biochemical pActivity 8.48); MMP1 (biochemical pActivity 5.27); MMP2 (biochemical pActivity 8.47) -> PD174695
MMP9 (inhibitor; biochemical pActivity 8.35; drug target); MMP12 (inhibitor; biochemical pActivity 8.21) -> AZD-1236
MOBA (biochemical pActivity 4.16) -> PD127790
MOCS1 (substrate); XDH (cofactor) -> FOSDENOPTERIN
MOGAT2 (biochemical pActivity 8.47); MGAT2 (cellular pActivity 8.51) -> MGAT2-IN-2
MOGAT2 (biochemical pActivity 9.0); SOAT1 (cellular pActivity 4.46); MGAT2 (cellular pActivity 9.0) -> CHEMBL3581716
MOGAT2 (inhibitor; biochemical pActivity 8.34; cellular pActivity 8.3); MGAT3 (biochemical pActivity 4.8); MGAT2 (biochemical pActivity 8.34; cellular pActivity 8.3) -> BMS-986172
MOGAT2 (inhibitor; biochemical pActivity 8.53) -> S-309309
MOGS (biochemical pActivity 6.86) -> TDI-6570
MOK (biochemical pActivity 8.52) -> RAGE 229
MOP (inhibitor; covalent) -> NSC9271
MPAO1 (biochemical pActivity 6.52) -> Octamethylenediamine
MPAO1 (biochemical pActivity 8.12); DHPS (biochemical pActivity 5.46) -> IMINOCTADIENE
MPC2 (inhibitor; biochemical pActivity 5.82); MPC1 (inhibitor; biochemical pActivity 5.82) -> Alpha-cyano-4-hydroxycinnamate
MPC2 (inhibitor; biochemical pActivity 6.7); MPC1 (inhibitor; biochemical pActivity 6.7) -> PD133877
MPC2 (inhibitor; biochemical pActivity 6.7); MPC1 (inhibitor; biochemical pActivity 6.7) -> α-cyanocinnamate
MPEG1 (biochemical pActivity 8.05); TTK (biochemical pActivity 9.0) -> Mps BAY 2a
